Organism: Homo sapiens
Source: Gene Ontology annotations
Aspect: biological process
Evidence codes: IMP mutant phenotype; ISS sequence or structural similarity

Genes annotated directly (2):
- CDH3 (cadherin 3): involved in, IMP PMID:23334344
- NSUN2 (NOP2/Sun RNA methyltransferase 2): involved in, ISS

GO term: hair follicle maturation
A developmental process, independent of morphogenetic (shape) change, that is required for a hair follicle to attain its fully functional state.
Identifier: GO:0048820
Parent terms: is a hair cycle process; is a anatomical structure maturation; part of hair follicle development
